Organism: Mus musculus
Source: Enrichr library Allen Brain Atlas 10x scRNA 2021
Set type: marker genes of a cell type
Resource: https://portal.brain-map.org/

Up-regulated or higher (87):
- Abca8b (ATP-binding cassette, sub-family A member 8b)
- Adam11 (a disintegrin and metallopeptidase domain 11)
- Adk (adenosine kinase)
- Ar (androgen receptor)
- Arhgef28 (Rho guanine nucleotide exchange factor 28)
- Atl3 (atlastin GTPase 3)
- Atm (ataxia telangiectasia mutated)
- Atp2b3 (ATPase, Ca++ transporting, plasma membrane 3)
- Atp5mk (ATP synthase membrane subunit k)
- Bcr (BCR activator of RhoGEF and GTPase)
- C2cd2 (C2 calcium-dependent domain containing 2)
- Camta2 (calmodulin binding transcription activator 2)
- Ccdc93 (coiled-coil domain containing 93)
- Cdc14b (CDC14 cell division cycle 14B)
- Cnbd2 (cyclic nucleotide binding domain containing 2)
- Cox17 (cytochrome c oxidase assembly protein 17, copper chaperone)
- Cpne6 (copine VI)
- Crtac1 (cartilage acidic protein 1)
- Crtc1 (CREB regulated transcription coactivator 1)
- Crym (crystallin, mu)
- Cyfip1 (cytoplasmic FMR1 interacting protein 1)
- Doc2b (double C2, beta)
- Eef1b2 (eukaryotic translation elongation factor 1 beta 2)
- Ehmt1 (euchromatic histone methyltransferase 1)
- Fam13c (family with sequence similarity 13, member C)
- Fam220a (family with sequence similarity 220, member A)
- Fbxo36 (F-box protein 36)
- Foxo6 (forkhead box O6)
- GM26573
- GM26835
- Gm44511
- Gm45435
- Gm48678
- Gprin1 (G protein-regulated inducer of neurite outgrowth 1)
- Cpd (carboxypeptidase D)
- Ino80d (INO80 complex subunit D)
- Inpp5b (inositol polyphosphate-5-phosphatase B)
- Ipo5 (importin 5)
- Itga8 (integrin alpha 8)
- Kbtbd11 (kelch repeat and BTB (POZ) domain containing 11)
- Kcnc3 (potassium voltage gated channel, Shaw-related subfamily, member 3)
- Kcnk9 (potassium channel, subfamily K, member 9)
- Ksr1 (kinase suppressor of ras 1)
- Lsm7 (LSM7 homolog, U6 small nuclear RNA and mRNA degradation associated)
- Mettl15 (methyltransferase like 15)
- Mettl23 (methyltransferase like 23)
- Mindy3 (MINDY lysine 48 deubiquitinase 3)
- Mlec (malectin)
- Mrps15 (mitochondrial ribosomal protein S15)
- Mtfp1 (mitochondrial fission process 1)
- Mthfd1 (methylenetetrahydrofolate dehydrogenase (NADP+ dependent), methenyltetrahydrofolate cyclohydrolase, formyltetrahydrofolate synthase)
- Naa15 (N(alpha)-acetyltransferase 15, NatA auxiliary subunit)
- Nat14 (N-acetyltransferase 14)
- Nexmif (neurite extension and migration factor)
- Sf1 (splicing factor 1)
- Odf2 (outer dense fiber of sperm tails 2)
- Pabpc1 (poly(A) binding protein, cytoplasmic 1)
- Pabpc4 (poly(A) binding protein, cytoplasmic 4)
- Phax (phosphorylated adaptor for RNA export)
- Pigu (phosphatidylinositol glycan anchor biosynthesis, class U)
- Pnck (pregnancy upregulated non-ubiquitously expressed CaM kinase)
- Porcn (porcupine O-acyltransferase)
- Prdm11 (PR domain containing 11)
- Rab8b (RAB8B, member RAS oncogene family)
- Rbm4b (RNA binding motif protein 4B)
- Rpl36al (ribosomal protein L36A-like)
- Rspo3 (R-spondin 3)
- Sertm1 (serine rich and transmembrane domain containing 1)
- Sfswap (splicing factor SWAP)
- Sh3bp5 (SH3-domain binding protein 5 (BTK-associated))
- Shtn1 (shootin 1)
- Sipa1l3 (signal-induced proliferation-associated 1 like 3)
- Slc6a15 (solute carrier family 6 (neurotransmitter transporter), member 15)
- Spata6l (spermatogenesis associated 6 like)
- Ssrp1 (structure specific recognition protein 1)
- Supt6 (SPT6, histone chaperone and transcription elongation factor)
- Thoc2 (THO complex 2)
- Tia1 (cytotoxic granule-associated RNA binding protein 1)
- Tnrc18 (trinucleotide repeat containing 18)
- Tsc1 (TSC complex subunit 1)
- Unc5a (unc-5 netrin receptor A)
- Xist (inactive X specific transcripts)
- Yeats2 (YEATS domain containing 2)
- Zer1 (zyg-11 related, cell cycle regulator)
- Zfp950 (zinc finger protein 950)
- Zhx2 (zinc fingers and homeoboxes 2)
- Zmym1 (zinc finger, MYM domain containing 1)

Down-regulated or lower (16):
Mef2c, Atp8a2, Dpp10, Etl4, Nol4, Magi1, Kcnh7, Aktip, mt-Nd4, Pcdh17, Gabrg3, Gabra1, Ncald, Vsnl1, Lrrtm3, Epb41l3

Gene list: Mouse 281 CA1
